J82
Homo sapiens, Harmonizome dataset COSMIC Cell Line Gene CNV Profiles

Set type: cell line
Association: gene-cell line associations by copy number variation of gene across cell lines
Measurement: copy number variation by microarray

High copy number (45):
- AHCY (adenosylhomocysteinase)
- MIR644A (microRNA 644a)
- TP53INP2 (tumor protein p53 inducible nuclear protein 2)
- HMGB3P1 (high mobility group box 3 pseudogene 1)
- CSE1L (chromosome segregation 1 like)
- ARFGEF2 (ARF guanine nucleotide exchange factor 2)
- KCNB1 (potassium voltage-gated channel subfamily B member 1)
- MAP1LC3A (microtubule associated protein 1 light chain 3 alpha)
- GGT7 (gamma-glutamyltransferase 7)
- DYNLRB1 (dynein light chain roadblock-type 1)
- NCOA6 (nuclear receptor coactivator 6)
- PIGU (phosphatidylinositol glycan anchor biosynthesis class U)
- DDX27 (DEAD-box helicase 27)
- PTGIS (prostaglandin I2 synthase)
- STAU1 (staufen double-stranded RNA binding protein 1)
- ZNFX1 (zinc finger NFX1-type containing 1)
- ITCH (itchy E3 ubiquitin protein ligase)
- SNORD12C (small nucleolar RNA, C/D box 12C)
- SNORD12B (small nucleolar RNA, C/D box 12B)
- SNORD12 (small nucleolar RNA, C/D box 12)
- ZFAS1 (ZNFX1 antisense RNA 1)
- SLC9A8 (solute carrier family 9 member A8)
- UBE2V1 (ubiquitin conjugating enzyme E2 V1)
- SPATA2 (spermatogenesis associated 2)
- RNF114 (ring finger protein 114)
- B4GALT5 (beta-1,4-galactosyltransferase 5)
- PEDS1 (plasmanylethanolamine desaturase 1)
- PEDS1-UBE2V1 (PEDS1-UBE2V1 readthrough)
- SNAI1 (snail family transcriptional repressor 1)
- CEBPB (CCAAT enhancer binding protein beta)
- KCNG1 (potassium voltage-gated channel modifier subfamily G member 1)
- MOCS3 (molybdenum cofactor synthesis 3)
- BCAS4 (breast carcinoma amplified sequence 4)
- MIR645 (microRNA 645)
- DPM1 (dolichyl-phosphate mannosyltransferase subunit 1, catalytic)
- PARD6B (par-6 family cell polarity regulator beta)
- MIR3194 (microRNA 3194)
- RIPOR3 (RIPOR family member 3)
- ADNP (activity dependent neuroprotector homeobox)
- ATP9A (ATPase phospholipid transporting 9A)
- SALL4 (spalt like transcription factor 4)
- PTPN1 (protein tyrosine phosphatase non-receptor type 1)
- NFATC2 (nuclear factor of activated T cells 2)
- ZFP64 (ZFP64 zinc finger protein)
- TSHZ2 (teashirt zinc finger homeobox 2)

Low copy number (8):
RNLS, PTEN, DEFA1B, DEFT1P, DEFA1, DEFA10P, AMY2A, AMY1A
